# sarcomere

Organism: Xenopus tropicalis
Source: Gene Ontology annotations
Aspect: cellular component
Evidence codes: IBA biological aspect of ancestor; IEA electronic annotation

The repeating unit of a myofibril in a muscle cell, composed of an array of overlapping thick and thin filaments between two adjacent Z discs.

Genes annotated directly (3):
- abra (actin binding Rho activating protein): located in, IEA | is active in, IBA
- actc1 (actin, alpha, cardiac muscle 1): is active in, IBA
- LOC116407984 (actin-binding Rho-activating protein-like): located in, IEA | is active in, IBA

Genes annotated directly: located in, IEA (15):
- arhgef25 (Rho guanine nucleotide exchange factor 25)
- cavin4 (caveolae associated protein 4)
- ilk (integrin linked kinase)
- lmod1 (leiomodin 1)
- LOC100485637 (myosin-7)
- mtm1 (myotubularin 1)
- mtmr1 (myotubularin related protein 1)
- mtmr12 (myotubularin related protein 12)
- mtmr2 (myotubularin related protein 2)
- myh6 (myosin, heavy chain 6, cardiac muscle, alpha)
- myom1 (myomesin 1)
- speg (striated muscle enriched protein kinase)
- sqstm1 (sequestosome 1)
- syne1 (spectrin repeat containing, nuclear envelope 1)
- tcap (titin-cap)

Further genes annotated to more specific terms (79):
acta1, actn1, actn2, actn3, actn4, ankrd2, c7h10orf71, casq1, casq2, csrp1, csrp2, csrp3, des, dst, fbp2, fhl2, fhl3, fhl5, frg1, kcnn1, kcnn2, kcnn3, klhl40, klhl41, ldb3,
lmod2, lmod3, LOC100144954, lrrc39, mybpc1, mybpc2, mybpc3, mybph, myl3, myl4, myom2, myom3, myoz1, myoz2, myoz3, mypn, nbr1, neb, nebl, nexn, nrap, obscn, palld, parva, parvb,
pdlim1, pdlim3, pdlim4, pdlim5, polr2m, ppp1r12a, rtn2, smn1, smpx, snx25, sptbn1, stub1, synpo, synpo2, synpo2l, tmod2, tmod3, tnnc1, tnni1, tnni1.2, tnni2, tnni3, tnnt1, tnnt2, tnnt3,
trim63, ttn, unc45b, XB5889096

Identifier: GO:0030017
Parent terms: is a cellular anatomical structure; part of myofibril
Child terms with annotated genes: striated muscle thin filament (14); A band (23); I band (53)
